Transcription factor: AKAP8 (A-kinase anchoring protein 8)
Species: Homo sapiens
Database: ChEA3 tissue library, heart
Content: genes co-expressed with the factor in samples of this tissue

Co-expressed genes (300):
MARK2, CDK5RAP1, ACTR5, IMP4, BCCIP, PSMB7, TERF2, STOML2, DAZAP1, CTNNBL1, DNAJA2, CHRAC1, E2F6, SUPV3L1, INTS9, PRPF4, DDX51, THOC5, PSMD6, TRNAU1AP, RNF130, SGF29, MLH1, RPUSD4, NUP88,
ARPC5L, RBM34, ZNF576, GLRX3, THRAP3, NUBP1, TIMM50, DDX24, DMAP1, PSME3, CNDP2, KAT5, SLC4A1AP, POLR3E, RBM17, RTF2, EBNA1BP2, TRIT1, CCDC47, SIRAL1, UBE2K, HDDC2, UBN1, MAT2B, MTRR,
MTMR14, SLC25A33, SAMM50, SLC25A3, ELP3, TFIP11, COPS6, AIMP1, MRPL47, UBE2F, PARP6, TMEM53, C12orf43, ZNF143, TJAP1, FSAF1, PPAN, PARN, POLR1C, MRPS15, PPIL2, DDRGK1, ILKAP, NHEJ1, EIF1,
KLHDC4, CLNS1A, COG2, PNPLA4, POLM, HMCES, GET3, NUB1, TOE1, ZNF76, HAUS8, TTC31, SAAL1, ZFYVE21, UTP15, TBP, SNIP1, YJU2, TIMM10B, RAD51C, MAPKAPK2, SENP2, TRIP10, IFT54, RAP1A,
DCAF1, FAH, MAGOH, ERAL1, UBE2M, DNAJA3, NSMCE2, ATG16L1, ANKDD1A, ANKS1A, MBD4, SETD3, STRADA, MPHOSPH6, DCPS, TMEM39B, RAPGEFL1, PRMT1, CSDE1, LRP5L, TCHP, COP1, SCO1, REPS1, PHF12,
EIF2B4, ELAC2, COX19, TRIP4, NFKBIA, ZNF34, SNRPD2, COX18, THOP1, KLC1, ACOT9, PPP6R2, CCDC167, DYRK4, ARHGEF11, NAT10, RP11-343C2.11, CABLES2, KIAA0319L, PGAM5, NCAPH2, NOC4L, UFSP2, IPPK, CMSS1,
RFX1, DHRS12, RNF31, HTRA2, TRAPPC13, SNX15, ZNF212, ADA, IFT27, THYN1, RMC1, ABCF2, TSLIG2, GATA2, LSM14B, PPP1R8, SUMO3, LENG1, ZNF622, PSME1, PSMC4, MRPL17, PQBP1, BECN1, STK35,
WDR4, NOP9, RSL1D1, VBP1, PBDC1, TGFBRAP1, PAK1IP1, INTS14, TTC38, TUFM, MRPS22, DROSHA, MTHFSD, MIOS, CFAP36, ZNF276, CLASRP, PYCR2, COPS7B, NSL1, TBC1D22A, FTSJ3, DHRS11, SNAP29, BAIAP2,
TMCO6, RAD23A, UCHL5, MED24, STX4, TRMT2B, MTIF2, RFT1, UQCRC1, C8orf33, USP39, SMYD5, FBXO42, PTCD3, SHLD1, SHMT1, BOLA3, CHURC1, ARHGAP44, ATXN10, NOP10, PSEN2, UPF2, TYW1, LRRC23,
AIFM1, ACAD9, PITPNM1, TFB2M, SPAG7, CDKN2AIP, MRPS10, PRPF6, TRMT61B, CD81, PCIF1, MPP1, RRP36, TUBGCP4, RANBP10, RAB2A, HSD17B1, FAM149A, PACRGL, UQCR10, USP4, ECD, ARAF, MRPL39, TSNARE1,
USP48, NFKB1, COX7A2, AMN1, INO80B, RASGRP4, SERPINB1, MAP3K3, DUS3L, SLC49A3, BICRA, MRPL53, TMEM8B, POMGNT1, MUL1, PTS, MSL3, GOSR2, WDR25, TBC1D22B, CNNM3, PUSL1, HDAC8, TFPT, TACO1,
MBD2, ZMAT2, TMEM234, PHF21A, ZNF202, RABEP1, AURKC, SLC7A6OS, BLVRA, CCDC22, PPP3CB, SLC35D2, ZDHHC7, HEXIM2, SLC44A3, MTCH2, RNF167, GFRA3, ASCC2, STIMATE-MUSTN1, DNM2, ZNF18, GEMIN5, C1QBP, RAB5B
